Disease: arteriovenous malformations of the brain
Species: Homo sapiens
Database: Alliance of Genome Resources disease annotations
Description: A central nervous system benign neoplasm that derives from endothelial cells and that is located in the brain.
Identifier: DOID:0060688
Synonyms: BAVM; Cerebral Arteriovenous Malformation; cerebral arteriovenous malformations; congenital intracranial arteriovenous malformations; intracranial arteriovenous malformation; intracranial arteriovenous malformations
Parent terms: is a central nervous system benign neoplasm; is a arteriovenous malformation; is a intracranial arterial disease; is a Central Nervous System Vascular Malformations
Evidence codes: IAGP association of genotype and phenotype; IEA electronic annotation; IEP expression pattern

Associated genes (12):
- KDR (kinase insert domain receptor): marker, IEP PMID:11220380
- SMAD9 (SMAD family member 9): implicated via orthology, IEA based on smad9 (Dre)
- NOTCH4 (notch receptor 4): implicated via orthology, IEA based on Notch4 (Mmu)
- IL6 (interleukin 6): implicated, IAGP
- SARS1 (seryl-tRNA synthetase 1): implicated via orthology, IEA based on sars1 (Dre)
- KRAS (KRas proto-oncogene, GTPase): implicated via orthology, IEA based on Kras (Mmu) | implicated, IAGP
- VEGFA (vascular endothelial growth factor A): marker, IEP PMID:16388189
- ENG (endoglin): implicated, IAGP PMID:24876084; IAGP PMID:16179574 | implicated via orthology, IEA based on Eng (Mmu)
- LEMD3 (LEM domain containing 3): implicated via orthology, IEA based on lemd3 (Dre)
- PITPNM3 (PITPNM family member 3): implicated via orthology, IEA based on pitpnm3 (Dre)
- FLT1 (fms related receptor tyrosine kinase 1): marker, IEP PMID:11220380
- ACVRL1 (activin A receptor like type 1): implicated via orthology, IEA based on Acvrl1 (Mmu)
